CRD-mediated mRNA stability complex (GO:0070937)
Mus musculus, miEAA, GO Annotations indirect mature

microRNAs (18):
- mmu-let-7b-5p
- mmu-miR-129-5p
- mmu-miR-136-5p
- mmu-miR-149-5p
- mmu-miR-181a-5p
- mmu-miR-1896
- mmu-miR-297a-5p
- mmu-miR-3064-5p
- mmu-miR-3085-3p
- mmu-miR-3087-3p
- mmu-miR-324-3p
- mmu-miR-3470b
- mmu-miR-465a-5p
- mmu-miR-465b-5p
- mmu-miR-465c-5p
- mmu-miR-669a-3-3p
- mmu-miR-669a-3p
- mmu-miR-669o-3p
